# IRAK1

Organism: Homo sapiens
Source: Harmonizome dataset KEA Substrates of Kinases
Set type: kinase
Association: substrate-kinase associations from low-throughput or high-throughput phosphoproteomics data
Measurement: association by data aggregation

interleukin-1 receptor-associated kinase 1. This gene encodes the interleukin-1 receptor-associated kinase 1, one of two putative serine/threonine kinases that become associated with the interleukin-1 receptor (IL1R) upon stimulation. This gene is partially responsible for IL1-induced upregulation of the transcription factor NF-kappa B. Alternatively spliced transcript variants encoding different isoforms have been found for this gene. [provided by RefSeq, Jul 2008] (NCBI Entrez Gene Database, 3654)

Genes (14):
BTK IKBKG IRAK1 IRAK1BP1 IRAK4 JUN MAPK14 MBP NTRK3 PELI1 PELI2 PRKCZ STAT3 UBB

Link: http://www.ncbi.nlm.nih.gov/gene/3654
